# GCIY

Organism: Homo sapiens
Source: Harmonizome dataset CCLE Cell Line Gene Expression Profiles
Set type: cell line
Association: gene-cell line associations by differential expression of gene across cell lines
Measurement: gene expression by microarray

A immortal human stomach-derived cell line cell that has the characteristics: Stomach cancer (Borrmann IV). Mutin, CA19-9, CEA, alphafetoprotein positive Cell growth is slow. (Cell Line Ontology, CLO_0050793)

High expression (256):
CRP, LOC389332, HDDC2, ZNF706, AZIN1, ST7L, RRM2B, TDO2, GEMIN7, TRPC7, CDR2, CAPZA3, CASR, CYS1, EFHB, LOC100506489, APCS, WNT2B, ADAMTS8, AQP1, RNF217, PAH, NR1H4, HOXA1, ERF,
FABP3, OR51B4, BPIFB4, CABP1, S100G, REDIC1, SLC17A8, LRRK2, GAREM1, PPM1J, RNF217-AS1, HOXA2, CHST9, LOC100422737, NPY6RP, PARD6B, FBXL19, UGT2A3, FSTL5, CCNB3, BDNF-AS, METTL9, SLC17A3, PITX2, HLF,
SLC3A1, CA4, KIF18A, RGS9BP, TPD52L1, CAPN12, RUVBL2, GUCA1C, PROCR, BICRA, RNF2, TTLL6, NUDT19, UTP18, METTL15, DHX34, OR51B2, AP2S1, SPIRE1, RERG, CCDC152, EPCIP, SLC2A13, WARS2, VRK3,
AFP, PSMD8, TENM1, COBLL1, VCAM1, SLC2A2, UBE2D1, MYOD1, CCDC198, TIMCC, OR51B5, AQP4-AS1, OPA3, ACE2, RHPN2, AKT1S1, STARD6, SRSF12, LOC100505985, PVR, SLC25A30, CTAG2, TIMM17A, AGBL3, TSEN34,
GYS1, COX6B1, CLCN5, TMEM147, RTN4IP1, ZNF174, CYP3A7, HOXA-AS2, IGSF1, DPPA2, MOV10, PON2, FMO6P, USH1C, PSENEN, ASCC1, ISOC2, HOXA3, GAS2L3, HMGN3, ENAM, SGCZ, HBE1, NAPEPLD, EIF3K,
UCN3, MSR1, QRSL1, CCDC160, IPO7, GPD1, ZMYM3, OR2K2, PPP2R1A, EHHADH, ALG1, TMPRSS15, H2AC15, NR2F2, SLC17A1, VXN, ACSM3, MRS2, CARMIL1, MYOT, SPACA7, BTBD9, BLOC1S3, DPP4, EXOSC5,
URI1, SLC1A1, KPTN, EDDM3B, CALCB, SLC5A9, TDRD1, CYP2C8, CRCT1, MTG1, SOX18, LGALS2, VGLL2, MPC2, PTH1R, ACMSD, WDR3, SLC17A4, DMAC2, SLC12A3, PAF1, AGT, ECH1, PDCL2, H2BW2,
VAV3, NRTN, MRPL10, TAFA1, SEMA3E, RABEPK, EMC10, CDHR2, TEAD2, ADAMTS10, MRPS34, DOK4, POLR2C, POP4, SLC17A2, NLGN1, PPP1R8, PKHD1, UBA2, PIERCE1, CRTAC1, VPS41, PRPF31, CCT6A, TINAG,
WFDC6, PTPRD, C2CD4A, PDE3B, METTL25, LINC00113, CSNK1D, C5AR1, CCDC13, ITPRID1, DCAF4L2, CFAP47, ANXA13, SLCO4C1, LINC00308, NIT2, ZNF385B, CYP2B6, KRTAP1-1, MED12, ITIH2, LRRC31, LAMTOR2, CHMP2A, MRPS12,
LCN1, SERPINA6, TRNP1, SERPING1, ANO3, SLC49A4, EPHA4, BLVRA, LGR4, TMPRSS11B, APOE, NOC3L, DUSP23, RBBP9, TMEM52B, LOC100130815, HSDL2, MED7, BCAS2, TSPAN12, RTN2, DNAJC24, CFI, PGBD5, ZXDA,
BAAT, GLB1L, AGBL2, CDK12, NAPSA, SAMD11

Low expression (130):
- AP3M1 (adaptor related protein complex 3 subunit mu 1)
- CAMK2G (calcium/calmodulin dependent protein kinase II gamma)
- SPMIP3 (sperm microtubule inner protein 3)
- USP35 (ubiquitin specific peptidase 35)
- ADK (adenosine kinase)
- REV1 (REV1 DNA directed polymerase)
- DET1 (DET1 partner of COP1 E3 ubiquitin ligase)
- PDCD7 (programmed cell death 7)
- BRD4 (bromodomain containing 4)
- RBM4B (RNA binding motif protein 4B)
- CUL1 (cullin 1)
- DHX38 (DEAH-box helicase 38)
- GPBP1 (GC-rich promoter binding protein 1)
- MARCHF7 (membrane associated ring-CH-type finger 7)
- TBR1 (T-box brain transcription factor 1)
- ERCC6L2 (ERCC excision repair 6 like 2)
- SUN2 (Sad1 and UNC84 domain containing 2)
- MIER3 (MIER family member 3)
- GID8 (GID complex subunit 8 homolog)
- PABIR1 (PP2A Aalpha (PPP2R1A) and B55A (PPP2R2A) interacting phosphatase regulator 1)
- CDCA4 (cell division cycle associated 4)
- ZNF250 (zinc finger protein 250)
- ADAT1 (adenosine deaminase tRNA specific 1)
- VEZF1 (vascular endothelial zinc finger 1)
- TXNL4B (thioredoxin like 4B)
- PHF2 (PHD finger protein 2)
- TANGO2 (transport and golgi organization 2 homolog)
- NECAB1 (N-terminal EF-hand calcium binding protein 1)
- FAM219B (family with sequence similarity 219 member B)
- GPATCH8 (G-patch domain containing 8)
- MIS12 (MIS12 kinetochore complex component)
- COG4 (component of oligomeric golgi complex 4)
- FYRD1 (FYRN and FYRC domains INO80 complex interactor 1)
- CCNK (cyclin K)
- ANKRD13D (ankyrin repeat domain 13D)
- PUF60 (poly(U) binding splicing factor 60)
- CALM1 (calmodulin 1)
- COQ5 (coenzyme Q5, methyltransferase)
- LDHAL6A (lactate dehydrogenase A like 6A)
- TUBA8 (tubulin alpha 8)
- DCUN1D2 (defective in cullin neddylation 1 domain containing 2)
- PISD (phosphatidylserine decarboxylase)
- ZNF34 (zinc finger protein 34)
- CAPN8 (calpain 8)
- DOT1L (DOT1 like histone lysine methyltransferase)
- PEDS1 (plasmanylethanolamine desaturase 1)
- PCK2 (phosphoenolpyruvate carboxykinase 2, mitochondrial)
- YTHDF1 (YTH N6-methyladenosine RNA binding protein F1)
- CCDC15 (coiled-coil domain containing 15)
- EZH2 (enhancer of zeste 2 polycomb repressive complex 2 subunit)
- SCN4B (sodium voltage-gated channel beta subunit 4)
- MITD1 (microtubule interacting and trafficking domain containing 1)
- LOC100506207 (uncharacterized LOC100506207)
- GUCY2D (guanylate cyclase 2D, retinal)
- TOP3A (DNA topoisomerase III alpha)
- GPATCH2L (G-patch domain containing 2 like)
- SFI1 (SFI1 centrin binding protein)
- C17orf78 (chromosome 17 open reading frame 78)
- TLNRD1 (talin rod domain containing 1)
- TEX29 (testis expressed 29)
- SLC35E2A (solute carrier family 35 member E2A (pseudogene))
- SLC38A9 (solute carrier family 38 member 9)
- KLHL28 (kelch like family member 28)
- CPA6 (carboxypeptidase A6)
- ZNF451 (zinc finger protein 451)
- UBE2O (ubiquitin conjugating enzyme E2 O)
- MZT2B (mitotic spindle organizing protein 2B)
- WHAMM (WASP homolog associated with actin, golgi membranes and microtubules)
- EIF4ENIF1 (eukaryotic translation initiation factor 4E nuclear import factor 1)
- DPYSL2 (dihydropyrimidinase like 2)
- HSF1 (heat shock transcription factor 1)
- AGAP11 (ArfGAP with GTPase domain, ankyrin repeat and PH domain 11)
- ZNF275 (zinc finger protein 275)
- DENND4A (DENN domain containing 4A)
- CCDC110 (coiled-coil domain containing 110)
- SLC7A1 (solute carrier family 7 member 1)
- PNPLA7 (patatin like domain 7, lysophospholipase)
- COPE (coat protein complex I subunit epsilon)
- LGALS14 (galectin 14)
- LINC00445 (long independently transcribed non-coding RNA 445)
- FAM110A (family with sequence similarity 110 member A)
- PUDP (pseudouridine 5'-phosphatase)
- NAT8 (N-acetyltransferase 8 (putative))
- UBXN4 (UBX domain protein 4)
- AARS1 (alanyl-tRNA synthetase 1)
- POU5F1P4 (POU class 5 homeobox 1 pseudogene 4)
- ACTR1B (actin related protein 1B)
- CSNK1E (casein kinase 1 epsilon)
- LOC155060 (AI894139 pseudogene)
- SPATA2 (spermatogenesis associated 2)
- PARP3 (poly(ADP-ribose) polymerase family member 3)
- STOML1 (stomatin like 1)
- ASNSD1 (asparagine synthetase domain containing 1)
- ETFB (electron transfer flavoprotein subunit beta)
- CHADL (chondroadherin like)
- ZNF750 (zinc finger protein 750)
- SLC25A46 (solute carrier family 25 member 46)
- CBFB (core-binding factor subunit beta)
- UVSSA (UV stimulated scaffold protein A)
- GCH1 (GTP cyclohydrolase 1)
- TUBGCP6 (tubulin gamma complex component 6)
- XAB2 (XPA binding protein 2)
- NKG7 (natural killer cell granule protein 7)
- KRT27 (keratin 27)
- SBF1 (SET binding factor 1)
- AREL1 (apoptosis resistant E3 ubiquitin protein ligase 1)
- SMARCA2 (SWI/SNF related BAF chromatin remodeling complex subunit ATPase 2)
- ZDHHC15 (zDHHC palmitoyltransferase 15)
- TRHR (thyrotropin releasing hormone receptor)
- CDKN1A (cyclin dependent kinase inhibitor 1A)
- LCAT (lecithin-cholesterol acyltransferase)
- INPP4A (inositol polyphosphate-4-phosphatase type I A)
- CIRBP (cold inducible RNA binding protein)
- PCGF3 (polycomb group ring finger 3)
- PTPDC1 (protein tyrosine phosphatase domain containing 1)
- RNPEPL1 (arginyl aminopeptidase like 1)
- ZNF804B (zinc finger protein 804B)
- TPRG1 (tumor protein p63 regulated 1)
- CCDC93 (CCC complex scaffolding subunit CCDC93)
- SNX18 (sorting nexin 18)
- SLITRK6 (SLIT and NTRK like family member 6)
- HMGXB4 (HMG-box containing 4)
- ZBTB12 (zinc finger and BTB domain containing 12)
- DIDO1 (death inducer-obliterator 1)
- PPDPF (pancreatic progenitor cell differentiation and proliferation factor)
- DCAF17 (DDB1 and CUL4 associated factor 17)
- MAP3K2 (mitogen-activated protein kinase kinase kinase 2)
- DEFB1 (defensin beta 1)
- DNAJC5 (DnaJ heat shock protein family (Hsp40) member C5)
- MTREX (Mtr4 exosome RNA helicase)
